RASGRP3
Homo sapiens, miEAA, miRTarBase mature

microRNAs (33):
hsa-miR-138-2-3p hsa-miR-1910-5p hsa-miR-21-5p hsa-miR-24-3p hsa-miR-26a-5p hsa-miR-26b-5p hsa-miR-30a-3p hsa-miR-30a-5p hsa-miR-30b-5p hsa-miR-30c-5p hsa-miR-30d-3p hsa-miR-30d-5p hsa-miR-30e-3p hsa-miR-30e-5p hsa-miR-3155a hsa-miR-3155b hsa-miR-335-3p hsa-miR-409-3p hsa-miR-4264 hsa-miR-4267 hsa-miR-4438 hsa-miR-455-3p hsa-miR-484 hsa-miR-5588-3p hsa-miR-6782-5p
hsa-miR-6783-5p hsa-miR-6824-5p hsa-miR-6825-5p hsa-miR-708-3p hsa-miR-7106-5p hsa-miR-765 hsa-miR-766-5p hsa-miR-7977
